Charcot-Marie-Tooth disease type 2DD
Xenopus tropicalis, Alliance of Genome Resources disease annotations

A Charcot-Marie-Tooth disease type 2 characterized by neuropathy mainly affecting the lower limbs that has material basis in heterozygous mutation in the ATP1A1 gene on chromosome 1p13.1.

Identifier: DOID:0111558
Synonyms: ATP1A1-related autosomal dominant Charcot-Marie-Tooth disease type 2; ATP1A1-related CMT2; Charcot-Marie-Tooth disease, axonal, type 2DD; Charcot-Marie-Tooth neuropathy, type 2DD; CMT2DD
Parent terms: is a Charcot-Marie-Tooth disease type 2; is a autosomal dominant disease
Evidence codes: IEA electronic annotation

Associated genes (5):
- atp12al (ATPase, H+/k+ transporting, nongastric, alpha polypeptide like): implicated via orthology, IEA based on Atpα (Dme)
- atp4a (ATPase H+/K+ transporting subunit alpha): implicated via orthology, IEA based on Atpα (Dme)
- atp1a2 (ATPase, Na+/K+ transporting, alpha 2 polypeptide): implicated via orthology, IEA based on Atpα (Dme)
- atp1a3 (ATPase, Na+/K+ transporting, alpha 3 polypeptide): implicated via orthology, IEA based on Atpα (Dme)
- atp1a1 (ATPase Na+/K+ transporting subunit alpha 1): implicated via orthology, IEA based on ATP1A1 (Hsa), Atpα (Dme)
